Transcriptional Regulation by MECP2
Homo sapiens, Harmonizome dataset Reactome Pathways 2024

Link: https://reactome.org/PathwayBrowser/#/R-HSA-8986944
Set type: pathway
Association: protein-pathway associations from curated pathways
Measurement: association by literature curation

Genes (61):
- GPS2 (G protein pathway suppressor 2)
- AGO3 (argonaute RISC catalytic component 3)
- PPARG (peroxisome proliferator activated receptor gamma)
- GAMT (guanidinoacetate N-methyltransferase)
- PTPN1 (protein tyrosine phosphatase non-receptor type 1)
- MET (MET proto-oncogene, receptor tyrosine kinase)
- HTT (huntingtin)
- TNRC6A (trinucleotide repeat containing adaptor 6A)
- HDAC2 (histone deacetylase 2)
- CAMK2A (calcium/calmodulin dependent protein kinase II alpha)
- PTPN4 (protein tyrosine phosphatase non-receptor type 4)
- NOTCH1 (notch receptor 1)
- SOX2 (SRY-box transcription factor 2)
- PTEN (phosphatase and tensin homolog)
- BDNF (brain derived neurotrophic factor)
- CALM1 (calmodulin 1)
- CREB1 (cAMP responsive element binding protein 1)
- AGO1 (argonaute RISC component 1)
- TRPC3 (transient receptor potential cation channel subfamily C member 3)
- IRAK1 (interleukin 1 receptor associated kinase 1)
- GRIN2A (glutamate ionotropic receptor NMDA type subunit 2A)
- NCOR2 (nuclear receptor corepressor 2)
- LBR (lamin B receptor)
- MOBP (myelin associated oligodendrocyte basic protein)
- DLL1 (delta like canonical Notch ligand 1)
- MECP2 (methyl-CpG binding protein 2)
- CAMK2D (calcium/calmodulin dependent protein kinase II delta)
- GRIN2B (glutamate ionotropic receptor NMDA type subunit 2B)
- CRH (corticotropin releasing hormone)
- CAMK4 (calcium/calmodulin dependent protein kinase IV)
- GAD2 (glutamate decarboxylase 2)
- PVALB (parvalbumin)
- PRKACA (protein kinase cAMP-activated catalytic subunit alpha)
- AGO2 (argonaute RISC catalytic component 2)
- TNRC6B (trinucleotide repeat containing adaptor 6B)
- SIN3A (SIN3 transcription regulator family member A)
- TBL1X (transducin beta like 1 X-linked)
- SST (somatostatin)
- OPRM1 (opioid receptor mu 1)
- GAD1 (glutamate decarboxylase 1)
- CAMK2B (calcium/calmodulin dependent protein kinase II beta)
- OPRK1 (opioid receptor kappa 1)
- NCOR1 (nuclear receptor corepressor 1)
- HDAC1 (histone deacetylase 1)
- DGCR8 (DGCR8 microprocessor complex subunit)
- MEF2C (myocyte enhancer factor 2C)
- GRIA2 (glutamate ionotropic receptor AMPA type subunit 2)
- TNRC6C (trinucleotide repeat containing adaptor 6C)
- TBL1XR1 (TBL1X/Y related 1)
- SGK1 (serum/glucocorticoid regulated kinase 1)
- FOXG1 (forkhead box G1)
- HIPK2 (homeodomain interacting protein kinase 2)
- RBFOX1 (RNA binding fox-1 homolog 1)
- FKBP5 (FKBP prolyl isomerase 5)
- CAMK2G (calcium/calmodulin dependent protein kinase II gamma)
- SLC2A3 (solute carrier family 2 member 3)
- HDAC3 (histone deacetylase 3)
- AGO4 (argonaute RISC component 4)
- GPRIN1 (G protein regulated inducer of neurite outgrowth 1)
- AURKB (aurora kinase B)
- MOV10 (Mov10 RNA helicase)
